# Histaminergic neuron, Ventral posterior hypothalamus (VPH)

Organism: Mus musculus
Source: CellMarker 2.0
Tissue: Ventral posterior hypothalamus (VPH)
Condition: normal

Marker genes (1):
- Hdc (histidine decarboxylase): experiment (PMID 33119507)

Papers: Cellular taxonomy and spatial organization of the murine ventral posterior hypothalamus. eLife 2020 (PMID 33119507)
